GO term: ceramide transport
Species: Macaca mulatta
Database: Gene Ontology annotations
Description: The directed movement of ceramides into, out of or within a cell, or between cells, by means of some agent such as a transporter or pore. Ceramides are a class of lipid composed of sphingosine linked to a fatty acid.
Identifier: GO:0035627
Parent terms: is a lipid transport; is a nitrogen compound transport
Child terms with annotated genes: ER to Golgi ceramide transport (4); ceramide translocation (1); ceramide 1-phosphate transport (4); ganglioside GM1 transport to membrane (1)
Aspect: biological process
Evidence codes: IBA biological aspect of ancestor; IEA electronic annotation

Genes annotated directly (6):
- CPTP (ceramide-1-phosphate transfer protein): involved in, IBA
- ABCA12 (ATP binding cassette subfamily A member 12): involved in, IEA
- GLTP (glycolipid transfer protein): involved in, IBA
- PLTP (phospholipid transfer protein): involved in, IEA; IBA
- VAPA (VAMP associated protein A): involved in, IEA
- OSBP (oxysterol binding protein): involved in, IEA

Further genes annotated to more specific terms (5):
- CERT1 (ceramide transporter 1)
- PLEKHA8 (pleckstrin homology domain containing A8)
- PSAP (prosaposin)
- SGPP1 (sphingosine-1-phosphate phosphatase 1)
- ABCA2 (ATP binding cassette subfamily A member 2)
